# oxidized pyrimidine nucleobase lesion DNA N-glycosylase activity

Organism: Xenopus tropicalis
Source: Gene Ontology annotations
Aspect: molecular function
Evidence codes: IBA biological aspect of ancestor; IEA electronic annotation

Catalysis of the removal oxidized pyrimidine bases by cleaving the N-C1' glycosidic bond between the oxidized pyrimidine and the deoxyribose sugar. The reaction involves formation of a covalent enzyme-pyrimidine base intermediate. Release of the enzyme and free base by a beta-elimination or a beta, gamma-elimination mechanism results in the cleavage of the DNA backbone 3' of the apyrimidinic (AP) site.

Genes annotated directly (2):
- nthl1 (nth-like DNA glycosylase 1): enables, IEA; IBA
- smug1 (single-strand-selective monofunctional uracil-DNA glycosylase 1): enables, IBA

Identifier: GO:0000703
Synonyms: oxidized pyrimidine base lesion DNA N-glycosylase activity
Parent terms: is a oxidized base lesion DNA N-glycosylase activity
